abnormal vestibular hair cell number
Mus musculus (genes given as human orthologs), Harmonizome dataset MPO Gene-Phenotype Associations

abnormal number of cells in the sensory epithelium of the maculae and cristae of the membranous labyrinth of the internal ear (Mammalian Phenotype Ontology, MP_0004326)

Link: http://www.informatics.jax.org/searches/Phat.cgi?id=MP:0004326
Set type: phenotype
Association: gene-phenotype associations from phenotyping studies of knockout mice
Measurement: association by various assays depending on phenotype

Genes (16):
ATF2, ATOH1, ATP2B2, EYA1, GFI1, HES1, HES5, HMX2, HMX3, KCNQ1, LAMA2, MYO6, POU4F3, SLC26A4, SOX2, SRRM4
